Relations of Homo sapiens RELB in MSigDB transcription factor motif sets, through Pathway Commons

RELB has its expression controlled by ATF2; ATF3; ATF4; CREB1; E4F1; EGR1; EGR2; EGR3; EGR4; GTF3A; JUN; MAX; MYC; PAX3; PTF1A; REL; RELA; SP1; TFAP2A; TFAP2C.